Organism: Gallus gallus
Source: miRDB v6.0
Method: targets predicted by MirTarget, scored from 50 to 100; a score above 80 is most likely real

Predicted targets, score 80 to 90 (25):
ADK, ARGLU1, CADM2, DNAJB9, GNB1L, HAO1, HMGN2P46, HOOK3, LOC420992, NXN, OCM3, PCDH17, PRTG, RAB11A, RAB22A, RBFOX1, REPS1, SAMD4A, SLC4A10, SMURF2, SOX5, SPTAN1, STN1, TMEM218, TREMB1

Predicted targets, score 90 to 100 (8):
- KMT5B (lysine methyltransferase 5B)
- TOX3 (TOX high mobility group box family member 3)
- SRSF2 (serine and arginine rich splicing factor 2)
- PYROXD1 (pyridine nucleotide-disulphide oxidoreductase domain 1)
- LOC101747367 (uricase-like)
- LRIT2 (leucine rich repeat, Ig-like and transmembrane domains 2)
- SLX9 (SLX9 ribosome biogenesis factor)
- GLRB (glycine receptor beta)

Transcript models since retired from RefSeq, score 80 or more (30):
- XM_015279284
- XM_015294593
- XM_015289205
- XM_015284094
- XM_015294594
- XM_015279282
- XM_015294595
- XM_015290204
- XM_015290218
- XM_015289359
- XM_015279285
- XM_015288721
- XM_015290225
- XM_004945338
- XM_015279290
- XM_015283480
- XM_418070
- XM_004945340
- XM_015293232
- XM_015279287
- XM_015279286
- XM_015289204
- XM_015279288
- XM_004945336
- XM_015279283
- XM_015279293
- XM_015294589
- XM_015283435
- XM_015279292
- XM_015279294

microRNA: gga-miR-1586
